# podosome

Organism: Caenorhabditis elegans
Source: Gene Ontology annotations
Aspect: cellular component
Evidence codes: IDA direct assay; IEA electronic annotation

An actin-rich adhesion structure characterized by formation upon cell substrate contact and localization at the substrate-attached part of the cell, contain an F-actin-rich core surrounded by a ring structure containing proteins such as vinculin and talin, and have a diameter of 0.5 mm.

Genes annotated directly (1):
- pxl-1 (Paxillin homolog 1): located in, IDA PMID:21633109; IEA

Identifier: GO:0002102
Parent terms: is a actin-based cell projection
